proton-transporting V-type ATPase, V0 domain
Mus musculus, Gene Ontology annotations

A protein complex that forms part of a proton-transporting V-type ATPase and mediates proton transport across a membrane. The V0 complex consists of at least four different subunits (a,c,d and e); six or more c subunits form a proton-binding rotor ring.

Identifier: GO:0033179
Parent terms: is a proton-transporting two-sector ATPase complex, proton-transporting domain; part of proton-transporting V-type ATPase complex
Child terms with annotated genes: vacuolar proton-transporting V-type ATPase, V0 domain (11)
Aspect: cellular component
Evidence codes: IDA direct assay; IEA electronic annotation; ISA sequence alignment; ISO sequence orthology; TAS traceable author statement

Genes annotated directly (5):
- Atp6v0a2 (ATPase, H+ transporting, lysosomal V0 subunit A2): part of, IDA PMID:11872743; IEA
- Atp6v0b (ATPase, H+ transporting, lysosomal V0 subunit B): part of, IEA; ISA PMID:11441017
- Atp6v0c (ATPase, H+ transporting, lysosomal V0 subunit C): part of, TAS PMID:11441017; IEA
- Atp6v0d1 (ATPase, H+ transporting, lysosomal V0 subunit D1): part of, IDA (part of proton-transporting V-type ATPase complex) PMID:12963731; IEA
- Atp6v0e (ATPase, H+ transporting, lysosomal V0 subunit E): part of, IEA; ISO PMID:9556572

Genes annotated directly: part of, IEA (5):
- Atp6v0a1 (ATPase, H+ transporting, lysosomal V0 subunit A1)
- Atp6v0a4 (ATPase, H+ transporting, lysosomal V0 subunit A4)
- Atp6v0d2 (ATPase, H+ transporting, lysosomal V0 subunit D2)
- Atp6v0e2 (ATPase, H+ transporting, lysosomal V0 subunit E2)
- Tcirg1 (T cell, immune regulator 1, ATPase, H+ transporting, lysosomal V0 protein A3)

Further genes annotated to more specific terms (2):
- Rnasek (ribonuclease, RNase K)
- Atp6ap2 (ATPase, H+ transporting, lysosomal accessory protein 2)
